# Nfatc2ip (nuclear factor of activated T cells, cytoplasmic, calcineurin dependent 2 interacting protein)

Organism: Mus musculus
Source: TFLink, small- and large-scale evidence

Targets (1):
- Il2 (interleukin 2)
